Organism: Mus musculus
Source: Alliance of Genome Resources curated wild-type expression
Aspect: anatomical structure

Genes expressed here (2):
- Tnc (tenascin C): (TS15, knock-in reporter) PMID:12823230
- Crip2 (cysteine rich protein 2): (TS17, immunohistochemistry) PMID:21601656

Structure: outflow tract cardiac jelly
Identifier: EMAPA:16347
Parent terms: is a cardiac jelly; part of outflow tract
